Gene set: PMC7295848 F1
Species: Homo sapiens
Database: Enrichr library PFOCR Pathways 2023
Study: PMC7295848
Set type: genes read from a pathway figure of a published paper
Resource: https://pfocr.wikipathways.org/

Genes (9):
AKT2, AR, GC, MLN, MYC, PC, PCX, PIK3CA, PTEN
